Pathway: BIOCARTA_IGF1R_PATHWAY
Species: Rattus norvegicus
Database: MSigDB C2, Enrichment Map gene sets
Note: members projected from human orthologs

Genes (20):
- Prkar1b (protein kinase cAMP-dependent type I regulatory subunit beta)
- Igf1r (insulin-like growth factor 1 receptor)
- Mapk1 (mitogen activated protein kinase 1)
- Prkacb (protein kinase cAMP-activated catalytic subunit beta)
- Irs1 (insulin receptor substrate 1)
- Ywhah (tyrosine 3-monooxygenase/tryptophan 5-monooxygenase activation protein, eta)
- Bad (BCL2-associated agonist of cell death)
- Mapk3 (mitogen activated protein kinase 3)
- Raf1 (Raf-1 proto-oncogene, serine/threonine kinase)
- Prkar2a (protein kinase cAMP-dependent type II regulatory subunit alpha)
- Map2k1 (mitogen activated protein kinase kinase 1)
- Adcy1 (adenylate cyclase 1)
- Prkar2b (protein kinase cAMP-dependent type II regulatory subunit beta)
- Sos1 (SOS Ras/Rac guanine nucleotide exchange factor 1)
- Grb2 (growth factor receptor bound protein 2)
- Shc1 (SHC adaptor protein 1)
- Hras (HRas proto-oncogene, GTPase)
- Akt1 (AKT serine/threonine kinase 1)
- Rps6ka1 (ribosomal protein S6 kinase A1)
- Pik3r1 (phosphoinositide-3-kinase regulatory subunit 1)
